BCL2L2 (Homo sapiens): relations recorded in MSigDB transcription factor motif sets

BCL2L2 has its expression controlled by ETS1; ETS2; FOXO4; GTF2A1; GTF2A2; HMX1; MAZ; NHLH1; PAX2; PAX4; POU2F1; REPIN1; RFX1; SP1; TCF12; TFAP4; ZIC3.